# dorsal ciliary vein

Organism: Danio rerio
Source: ZFIN single-gene phenotypes, by affected structure or process
Aspect: zebrafish anatomy

Vein that branches off the nasal ciliary artery.  Initially, at 2dpf, the dorsal ciliary vein (DCV) drains into the primordial midbrain channel (PMBC) or the PMBC/PHBC junction.  Later, by 3.5dpf,  the DCV drains into the optic choroid vascular plexus.  The dorsal branch of the inner optic circle drains into the DCV.

Genes whose perturbation gives this phenotype (1):
- kmt2d (lysine methyltransferase 2D): (increased diameter) kmt2d<zy59/zy59>; la116Tg ZDB-PUB-190904-3

Identifier: ZFA:0005030
Synonyms: DCV
Parent terms: is a anatomical entity; is a vein; part of cranial blood vessel
